PMC6900666 F6
Homo sapiens, Enrichr library PFOCR Pathways 2023

Study: PMC6900666
Set type: genes read from a pathway figure of a published paper
Resource: https://pfocr.wikipathways.org/

Genes (44):
CDH4 CD99 JAML APC CTLA4 CD6 CDA CD226 CD28 SELE ITGAM SELP JAM2 ITGA6 NRCAM SPN OCLN ICOS ESAM MPZ PTPRC C2 CD36 CD40 ICAM2
SELL PTPRM PTPRE CD2 CLDN2 ITGB2 CNTN2 ITGB1 CD4 TIGIT MAG ITGA9 CDH2 JAM3 CDH3 CD34 PVR CD22 NFASC
